Organism: Homo sapiens
Source: miEAA, NPInter mature

microRNAs (1):
hsa-miR-130a-3p

microRNA set: SFR1
